regulation of cell diameter (GO:0060305)
Mus musculus, miEAA, GO Annotations indirect mature

microRNAs (9):
- mmu-miR-10a-5p
- mmu-miR-10b-5p
- mmu-miR-1192
- mmu-miR-290a-5p
- mmu-miR-292a-5p
- mmu-miR-3082-5p
- mmu-miR-339-5p
- mmu-miR-495-3p
- mmu-miR-706
